Gene set: TG(20:4(5Z,8Z,11Z,14Z)/16:1(9Z)/22:2(13Z,16Z))
Species: Homo sapiens
Database: Harmonizome dataset HMDB Metabolites of Enzymes
Link: http://www.hmdb.ca/metabolites/HMDB54101
Set type: metabolite
Association: protein-metabolite associations by manual literature curation
Measurement: association by literature curation

Genes (34):
MOGAT3, LIPG, LIPF, CETP, PNLIPRP2, CPT1B, PNLIPRP1, APOA4, LIPA, LIPC, MTTP, LIPE, MOGAT1, APOB, APOC3, CD36, CES1, APOA1, LPL, CPT2, PNLIP, PNPLA3, DGAT1, DGAT2, SLC27A1,
CPT1A, PLB1, PNPLA4, P4HB, MGLL, APOA5, MOGAT2, CEL, APOE
